Organism: Xenopus tropicalis
Source: Alliance of Genome Resources curated wild-type expression

Genes expressed here (2):
- sulf1 (sulfatase 1): (NF stage 35 and 36, RNA in situ) PMID:24768893
- tpo (thyroid peroxidase): (NF stage 16 to 54, RNA in situ) PMID:17073826

Structure: endocrine system
Anatomical system that consists of the glands and parts of glands that produce endocrine secretions and help to integrate and control bodily metabolic activity.
Identifier: XAO:0000158
Parent terms: is a anatomical system
